Gene list: eno1
Species: Homo sapiens
Database: Harmonizome dataset GeneRIF Biological Term Annotations
Description: enolase 1, (alpha). This gene encodes alpha-enolase, one of three enolase isoenzymes found in mammals. Each isoenzyme is a homodimer composed of 2 alpha, 2 gamma, or 2 beta subunits, and functions as a glycolytic enzyme. Alpha-enolase in addition, functions as a structural lens protein (tau-crystallin) in the monomeric form. Alternative splicing of this gene results in a shorter isoform that has been shown to bind to the c-myc promoter and function as a tumor suppressor. Several pseudogenes have been identified, including one on the long arm of chromosome 1. Alpha-enolase has also been identified as an autoantigen in Hashimoto encephalopathy. [provided by RefSeq, Jan 2011] (NCBI Entrez Gene Database, 2023)
Set type: biological term
Association: gene-biological term associations from literature-supported statements describing functions of genes
Measurement: association by literature curation

Genes (7):
HIF1A, ENO1, DES, CFAP45, ENO2, CXCL8, PRG2
